Phenotype: normal mitotic G1 cell size control checkpoint following spore germination
Species: Schizosaccharomyces pombe
Database: PomBase single-locus phenotype annotations
Description: A cell cycle checkpoint phenotype in which a mitotic cell size control checkpoint is normal (i.e. indistinguishable from wild type) in the cell cycle following spore germination. A mitotic cell size control checkpoint normally prevents cell cycle progression from G1 to S phase until the cell reaches a certain size.
Identifier: FYPO:0006908
Synonyms: normal mitotic G1 cell size control checkpoint activation following spore germination; normal mitotic G1 cell size control checkpoint following spore germination during vegetative growth
Parent terms: is a normal mitotic G1 cell size control checkpoint

Genes whose perturbation gives this phenotype (1):
- wee1 (protein kinase Wee1): wee1-50 (amino_acid_mutation, Not assayed or wild type, Substance quantification) PMID:872890
